# adenoid cystic carcinoma

Organism: Danio rerio
Source: Alliance of Genome Resources disease annotations
Evidence codes: IEA electronic annotation

An adenocarcinoma that is characterized by bands or cylinders of hyalinized or mucinous stroma separating or surrounded by nests or cords of small epithelial cells.

Associated genes (13):
- atr (ATR checkpoint kinase): implicated via orthology, IEA based on ATR (Hsa)
- kdm6a (lysine demethylase 6A): implicated via orthology, IEA based on KDM6A (Hsa)
- kdm6al (lysine (K)-specific demethylase 6A, like): implicated via orthology, IEA based on KDM6A (Hsa)
- kmt2ca (lysine methyltransferase 2Ca): implicated via orthology, IEA based on KMT2C (Hsa)
- kmt2cb (lysine methyltransferase 2Cb): implicated via orthology, IEA based on KMT2C (Hsa)
- ntrk3a (neurotrophic tyrosine kinase, receptor, type 3a): implicated via orthology, IEA based on NTRK3 (Hsa)
- ntrk3b (neurotrophic tyrosine kinase, receptor, type 3b): implicated via orthology, IEA based on NTRK3 (Hsa)
- slc3a2a (solute carrier family 3 member 2a): marker via orthology, IEA based on SLC3A2 (Hsa)
- slc3a2b (solute carrier family 3 member 2b): marker via orthology, IEA based on SLC3A2 (Hsa)
- slc7a5 (solute carrier family 7 member 5): marker via orthology, IEA based on SLC7A5 (Hsa)
- tp53 (tumor protein p53): marker via orthology, IEA based on TP53 (Hsa)
- xrn2 (5'-3' exoribonuclease 2): implicated via orthology, IEA based on XRN2 (Hsa)
- zgc:158423 (zgc:158423): marker via orthology, IEA based on SLC3A2 (Hsa)

Further genes annotated to more specific terms (3):
- mtus1a (microtubule associated tumor suppressor 1a)
- mtus1b (microtubule associated tumor suppressor 1b)
- uchl1 (ubiquitin carboxyl-terminal esterase L1 (ubiquitin thiolesterase))

Identifier: DOID:0080202
Synonyms: adenocystic carcinoma; adenocystic carcinomas; adenoid cystic carcinomas; cylindroma; cylindromas
Parent terms: is a carcinoma; is a tonsil cancer
Child terms with annotated genes: salivary gland adenoid cystic carcinoma (3)
